Phenotype: VUM6 neuron
Species: Drosophila melanogaster
Database: FlyBase phenotype annotations (phenotypic class, or the anatomical structure affected)

Genes whose perturbation gives this phenotype (1):
- repo (reversed polarity): repo<EX52> PMID:7768175; repo<00692> PMID:7768175; repo<EX84> PMID:7768175
